microRNA set: RASGRF1
Species: Homo sapiens
Database: miEAA, miRTarBase mature

microRNAs (3):
- hsa-miR-26b-5p
- hsa-miR-137-3p
- hsa-miR-483-3p
